# CHIME syndrome ORPHA:3474

Organism: Homo sapiens
Source: Enrichr library Orphanet Augmented 2021
Set type: genes associated with a disease
Resource: http://www.orphadata.org/

Genes (101):
- ABHD1 (abhydrolase domain containing 1)
- AC016712
- AC073065
- AC110926
- AC156455
- ADAT2 (adenosine deaminase tRNA specific 2)
- AP000347
- ARL17B (ARF like GTPase 17B)
- ASB3 (ankyrin repeat and SOCS box containing 3)
- BNIP3P28 (BCL2 interacting protein 3 pseudogene 28)
- C15orf40 (chromosome 15 open reading frame 40)
- C2orf92 (chromosome 2 open reading frame 92)
- C4orf36 (chromosome 4 open reading frame 36)
- CA5A (carbonic anhydrase 5A)
- CATSPERG (catsper channel auxiliary subunit gamma)
- CCT6A3P (chaperonin containing TCP1 family member 6A3, pseudogene)
- CEACAM22P (CEA cell adhesion molecule 22, pseudogene)
- CENATAC (centrosomal AT-AC splicing factor)
- CROCCP3 (CROCC pseudogene 3)
- CRX (cone-rod homeobox)
- CRYBB2P1 (crystallin beta B2 pseudogene 1)
- CYB5R5 (cytochrome b5 reductase 5 (putative))
- CYSLTR1 (cysteinyl leukotriene receptor 1)
- DDX50P1 (DEAD-box helicase 50 pseudogene 1)
- DMAC2L (distal membrane arm assembly component 2 like)
- EP400P1 (EP400 pseudogene 1)
- FAM221A (family with sequence similarity 221 member A)
- GOLGA2P5 (GOLGA2 pseudogene 5)
- HELB (DNA helicase B)
- HEMK1 (HemK methyltransferase 1, mitochondrial release factors N(5)-glutamine)
- HINFP (histone H4 transcription factor)
- HNRNPA1P54 (heterogeneous nuclear ribonucleoprotein A1 pseudogene 54)
- HYKK (hydroxylysine kinase)
- HYPK (huntingtin interacting protein K)
- KCNG4 (potassium voltage-gated channel modifier subfamily G member 4)
- KCTD19 (potassium channel tetramerization domain containing 19)
- KIAA1328 (KIAA1328)
- KIR3DX1 (killer cell immunoglobulin like receptor, three Ig domains X1 (pseudogene))
- LRRC57 (leucine rich repeat containing 57)
- LRRC74B (leucine rich repeat containing 74B)
- MDM4 (MDM4 regulator of p53)
- METTL21A (methyltransferase 21A, HSPA lysine)
- MORN3 (MORN repeat containing 3)
- MRNIP (MRN complex interacting protein)
- MRPS17P1 (mitochondrial ribosomal protein S17 pseudogene 1)
- MTO1 (mitochondrial tRNA translation optimization 1)
- MTRFR (mitochondrial translation release factor in rescue)
- MYO15A (myosin XVA)
- NKTR (natural killer cell triggering receptor)
- NOPCHAP1 (NOP protein chaperone 1)
- NRDE2 (NRDE-2, necessary for RNA interference, domain containing)
- NSUN5P1 (NSUN5 pseudogene 1)
- OLA1P3 (OLA1 pseudogene 3)
- OR7D2 (olfactory receptor family 7 subfamily D member 2)
- PABIR3 (PABIR family member 3)
- PCDHB1 (protocadherin beta 1)
- PGBD4 (piggyBac transposable element derived 4)
- PHYKPL (5-phosphohydroxy-L-lysine phospho-lyase)
- PIGL (phosphatidylinositol glycan anchor biosynthesis class L)
- POLR1HASP (POLR1H antisense, pseudogene)
- POLR2J3 (RNA polymerase II subunit J3)
- PPP5D1P (PPP5 tetratricopeptide repeat domain containing 1, pseudogene)
- PSMG4 (proteasome assembly chaperone 4)
- RBM22P2 (RNA binding motif protein 22 pseudogene 2)
- RPAIN (RPA interacting protein)
- RPAP2 (RNA polymerase II associated protein 2)
- RPL32P3 (ribosomal protein L32 pseudogene 3)
- RRP7BP (ribosomal RNA processing 7 homolog B, pseudogene)
- RSKR (ribosomal protein S6 kinase related)
- SAG (S-antigen visual arrestin)
- SCAND2P (SCAN domain containing 2 pseudogene)
- SEPTIN7P2 (septin 7 pseudogene 2)
- SFI1 (SFI1 centrin binding protein)
- SLC27A5 (solute carrier family 27 member 5)
- SLC35E3 (solute carrier family 35 member E3)
- SLC71A3P (solute carrier family 71 member 3, pseudogene)
- STAG3L2 (STAG3 cohesin complex component like 2 (pseudogene))
- STAG3L3 (STAG3 cohesin complex component like 3 (pseudogene))
- TCF23 (transcription factor 23)
- TIMM23B (translocase of inner mitochondrial membrane 23 homolog B)
- TMEM212 (transmembrane protein 212)
- TRIM52 (tripartite motif containing 52)
- TRIM72 (tripartite motif containing 72)
- TRIM73 (tripartite motif containing 73)
- TRMT10B (tRNA methyltransferase 10B)
- TYW5 (tRNA-yW synthesizing protein 5)
- WDPCP (WD repeat containing planar cell polarity effector)
- YWHAQP5 (YWHAQ pseudogene 5)
- ZBTB25 (zinc finger and BTB domain containing 25)
- ZBTB8B (zinc finger and BTB domain containing 8B)
- ZC3H8 (zinc finger CCCH-type containing 8)
- ZKSCAN3 (zinc finger with KRAB and SCAN domains 3)
- ZNF169 (zinc finger protein 169)
- ZNF26 (zinc finger protein 26)
- ZNF383 (zinc finger protein 383)
- ZNF554 (zinc finger protein 554)
- ZNF556 (zinc finger protein 556)
- ZNF665 (zinc finger protein 665)
- ZNF7 (zinc finger protein 7)
- ZNF789 (zinc finger protein 789)
- ZNF891 (zinc finger protein 891)
